InterPro Predicted Protein Domain Annotations
Organism: Homo sapiens
Source: Harmonizome
Protein domains predicted for gene products based on sequence similarity to known domain signatures

## MICAL3
microtubule associated monooxygenase, calponin and LIM domain containing 3.  (NCBI Entrez Gene Database, 57553)
Genes: MICAL3

## Insulin-like growth factor I
disease cluster belonging to disease group metabolic (Genetic Association Database)
Genes: IGF1

## Coronin 2B
Genes: CORO2B

## Mpv17/PMP22
Genes: MPV17, MPV17L, MPV17L2, PXMP2

## Steroid receptor coactivator
Genes: NCOA1, NCOA2, NCOA3

## Glial fibrillary acidic protein
Genes: GFAP

## Neurosecretory protein VGF
Genes: VGF

## DTW
Genes: DTWD1, DTWD2

## Synaptonemal complex 1
Genes: SYCP1

## H/ACA ribonucleoprotein complex, subunit Nop10
Genes: NOP10

## Synaptogyrin
Genes: SYNGR1, SYNGR2, SYNGR3, SYNGR4

## ATPase, V1 complex, subunit F, eukaryotic
Genes: ATP6V1F

## Probable phospholipid-transporting ATPase IIA
Genes: ATP9A

## Defective-in-cullin neddylation protein
Genes: DCUN1D1, DCUN1D2, DCUN1D3, DCUN1D4, DCUN1D5

## Histidine acid phosphatase, eukaryotic
Genes: MINPP1

## Cyclin-T2
Genes: CCNT2

## Pterin-binding
Genes: MTR

## Pyruvate carboxylase
Genes: PC

## p53, tetramerisation domain
Genes: TP53, TP63, TP73

## Eukaryotic phosphomannomutase
Genes: PMM1, PMM2

## Lipopolysaccharide-modifying protein
Genes: POGLUT2, POGLUT3, POGLUT1

## AICARFT/IMPCHase bienzyme
Genes: ATIC

## Poly(ADP-ribose) glycohydrolase
Genes: BPHL

## Probable phospholipid-transporting ATPase VB
Genes: ATP10B

## Opalin
oligodendrocytic myelin paranodal and inner loop protein.  (NCBI Entrez Gene Database, 93377)
Genes: OPALIN

## CLU domain
Genes: CLUH

## Peripheral myelin protein PMP22
Genes: PMP22

## Proteasome activator pa28
Genes: PSME1, PSME2, PSME3

## Serum amyloid A protein
disease cluster belonging to disease group metabolic (Genetic Association Database)
Genes: SAA1, SAA2, SAA4

## SHARPIN
SHANK-associated RH domain interactor.  (NCBI Entrez Gene Database, 81858)
Genes: SHARPIN

